Organism: Macaca mulatta
Source: Gene Ontology annotations
Aspect: biological process
Evidence codes: IBA biological aspect of ancestor; IEA electronic annotation

Genes annotated directly (6):
- SLC17A5 (solute carrier family 17 member 5): involved in, IEA
- SLC17A6 (solute carrier family 17 member 6): involved in, IBA
- SLC17A7 (solute carrier family 17 member 7): involved in, IBA; IEA
- SLC17A8 (solute carrier family 17 member 8): involved in, IBA; IEA
- SLC18A2 (solute carrier family 18 member A2): involved in, IEA
- SLC32A1 (solute carrier family 32 member 1): involved in, IBA

Further genes annotated to more specific terms (1):
SLC18A1

GO term: neurotransmitter loading into synaptic vesicle
The active transport of neurotransmitters into a synaptic vesicle. This import is fuelled by an electrochemical gradient across the vesicle membrane, established by the action of proton pumps.
Identifier: GO:0098700
Synonyms: neurotransmitter import into synaptic vesicle; neurotransmitter uptake into synaptic vesicle; synaptic vesicle neurotransmitter loading
Parent terms: is a neurotransmitter transport; is a establishment of localization in cell; part of synaptic vesicle cycle
Child terms with annotated genes: aminergic neurotransmitter loading into synaptic vesicle (2)
